regulation of synapse structural plasticity
Mus musculus, Gene Ontology annotations

Any process that modulates the frequency, rate or extent of synapse structural plasticity. Synapse structural plasticity is a type of cytoskeletal remodeling; this remodeling is induced by stimuli that can lead to long term potentiation and it can be activity-dependent or -independent. Examples of cytoskeletal changes include the formation of new spines and increase in spine size; this can be accompanied by the insertion of greater numbers of glutamate (or other neurotransmitter) receptors into the post-synaptic membrane.

Identifier: GO:0051823
Synonyms: regulation of synaptic structural plasticity
Parent terms: is a regulation of synapse organization
Child terms with annotated genes: positive regulation of synapse structural plasticity (4)
Aspect: biological process
Evidence codes: IEA electronic annotation; IMP mutant phenotype; ISO sequence orthology

Genes annotated directly (6):
- Chrna7 (cholinergic receptor, nicotinic, alpha polypeptide 7): involved in, IMP (happens during prime adult stage; occurs in hippocampal formation) PMID:20164328
- Ctnna2 (catenin alpha 2): involved in, IMP PMID:15034585
- Dmpk (dystrophia myotonica-protein kinase): involved in, IMP PMID:12612014
- Drd2 (dopamine receptor D2): involved in, ISO; IEA
- Ncan (neurocan): acts upstream of or within, IMP (occurs in hippocampus) PMID:11486035
- Ppp1r9a (protein phosphatase 1, regulatory subunit 9A): involved in, ISO

Further genes annotated to more specific terms (4):
Frmpd4, Shank3, Camk1, Cdc42
